Aliivibrio fischeri ES114: curated Gene Ontology annotations
Source: UniProt-GOA
Evidence codes: EXP inferred from experiment; IDA direct assay; IEP expression pattern; IGI genetic interaction; IMP mutant phenotype; IPI physical interaction; ISS sequence or structural similarity

DNA-binding transcription activator activity (molecular function, GO:0001216)
- luxR (Transcriptional activator protein LuxR): enables, IMP PMID:18083819
- crp (DNA-binding transcriptional regulator CRP): enables, IDA PMID:23995643
- sypG (Sigma-54 dependent transcriptional regulator): enables, IMP PMID:24097942

DNA-binding transcription repressor activity (molecular function, GO:0001217)
- arcA (Arginine deiminase): enables, IPI with RefSeq:NC_006841.2 PMID:17590235
- nsrR (HTH-type transcriptional repressor NsrR): enables, IMP PMID:20487270

aspartate 1-decarboxylase activity (molecular function, GO:0004068)
- panP (Aspartate 1-decarboxylase): enables, IDA PMID:28446608

double-stranded DNA binding (molecular function, GO:0003690)
- VF_0530 (DNA-binding protein VF_0530): enables, IDA PMID:21905121

exochitinase activity (molecular function, GO:0035885)
- rpoQ (RNA polymerase sigma factor): enables, IMP PMID:22233679

glutamate decarboxylase activity (molecular function, GO:0004351)
- gadA (Glutamate decarboxylase): enables, IDA PMID:28446608

glycerol kinase activity (molecular function, GO:0004370)
- glpK (Glycerol kinase): enables, ISS

metalloaminopeptidase activity (molecular function, GO:0070006)
- pepN (Aminopeptidase N): enables, IDA PMID:22636772; enables, IMP PMID:22636772

protein kinase activity (molecular function, GO:0004672)
- sypE (Response regulatory domain-containing protein): enables, IDA PMID:23171087

ribonucleoside triphosphate phosphatase activity (molecular function, GO:0017111)
- VF_0560 (Inosine/xanthosine triphosphatase): enables, ISS

transaldolase activity (molecular function, GO:0004801)
- tal (Transaldolase): enables, ISS

transcription cis-regulatory region binding (molecular function, GO:0000976)
- arcA: enables, IPI with RefSeq:NC_006841.2 PMID:17590235
- luxR: enables, IMP PMID:18083819
- crp: enables, IDA PMID:23995643
- sypG: enables, IMP PMID:24097942
- nsrR: enables, IMP PMID:20487270

cytoplasm (cellular component, GO:0005737)
- sdhE (FAD assembly factor SdhE): located in, ISS
- pepN: part of, IDA PMID:22636772

plasma membrane (cellular component, GO:0005886)
- nanT (Sodium/sialic acid symporter NanT): located in, ISS

protein-DNA complex (cellular component, GO:0032993)
- arcA: part of, IPI with RefSeq:NC_006841.2 PMID:17590235
- luxR: part of, IMP PMID:18083819
- crp: part of, IDA PMID:23995643
- sypG: part of, IMP PMID:24097942
- nsrR: part of, IMP PMID:20487270

DNA import into cell involved in transformation (biological process, GO:0009290)
- tfoY (DNA transformation protein TfoY): involved in, IMP PMID:21966921
- tfoX1 (DNA transformation protein TfoX1): involved in, IMP PMID:21966921

acetate metabolic process (biological process, GO:0006083)
- acs (Acetyl-coenzyme A synthetase): involved in, IMP PMID:18487321

anaerobic respiration (biological process, GO:0009061)
- fnr (Transcriptional regulatory protein Fnr, global regulator of anaerobic growth): involved in, IMP PMID:20298504

bioluminescence (biological process, GO:0008218)
- ainR (histidine kinase): involved in, IGI with UniProtKB:A7N6S2, UniProtKB:P0C5S6, UniProtKB:P54302 PMID:24056099
- ainS (acyl-homoserine-lactone synthase): involved in, IMP PMID:14507383
- VF_0318 (Cyclic nucleotide-binding domain-containing protein): involved in, IMP PMID:23995643
- litR (HTH tetR-type domain-containing protein): involved in, IMP PMID:12100554
- arcA: involved in, IGI with UniProtKB:P35328 PMID:23152924; involved in, IMP PMID:20693328
- luxO (Autoinducer repressor protein LuxO): involved in, IMP PMID:14507383

cellular response to anoxia (biological process, GO:0071454)
- fnr: involved in, IMP PMID:20298504

establishment of competence for transformation (biological process, GO:0030420)
- tfoY: involved in, IMP PMID:21966921
- tfoX1: involved in, IMP PMID:21966921

glutamate metabolic process (biological process, GO:0006536)
- gadA: involved in, IDA PMID:28446608

glycerol metabolic process (biological process, GO:0006071)
- glpK: involved in, ISS

negative regulation of DNA-templated transcription (biological process, GO:0045892)
- fur (Ferric uptake regulation protein): involved in, EXP PMID:23315731
- rpoQ: involved in, IMP PMID:22233679
- arcA: involved in, IEP PMID:17590235; involved in, EXP PMID:17590235
- fnr: involved in, IMP PMID:20298504

positive regulation of DNA-templated transcription (biological process, GO:0045893)
- VF_0318: involved in, IMP PMID:23995643
- fnr: involved in, IMP PMID:20298504
- luxR: involved in, IEP PMID:18083819
- crp: involved in, IEP PMID:23995643; involved in, EXP PMID:23995643
- sypG: involved in, EXP PMID:24097942

positive regulation of gene expression (biological process, GO:0010628)
- litR: involved in, IDA PMID:12100554
